Organism: Mus musculus
Source: TransmiR v3, ChIP-seq

Level 1: binding at a predicted promoter (4):
- mmu-mir-7085
- mmu-mir-7054
- mmu-mir-101c
- mmu-mir-484

Level 2: binding at a promoter supported by high-throughput data (2):
mmu-mir-5618, mmu-mir-6990

Transcription factor: Nup98 (nucleoporin 98)
